Organism: Homo sapiens
Source: Harmonizome dataset GO Biological Process Annotations 2023
Set type: biological process
Association: gene-biological process associations from curated gene annotations
Measurement: association by literature curation

Genes (7):
CLCN7, SLC12A2, CLCNKA, SLC26A6, CLCNKB, OSTM1, BEST1

Gene list: transepithelial chloride transport
The directed movement of chloride ions from one side of an epithelium to the other. (Gene Ontology, GO_0030321)
Link: http://amigo.geneontology.org/amigo/term/GO_0030321
